Organism: Homo sapiens
Source: Harmonizome dataset DisGeNET Gene-Disease Associations
Set type: disease
Association: gene-disease associations curated from genetic association studies
Measurement: genetic association by data aggregation from genome-wide association and other genetic association studies

Genes (8):
- CALR (calreticulin)
- PRB1 (proline rich protein BstNI subfamily 1)
- CCR7 (C-C motif chemokine receptor 7)
- MECOM (MDS1 and EVI1 complex locus)
- MAPK1 (mitogen-activated protein kinase 1)
- JAK2 (Janus kinase 2)
- MPL (MPL proto-oncogene, thrombopoietin receptor)
- EPHB2 (EPH receptor B2)

Gene set: Acute Panmyelosis With Myelofibrosis
Link: https://www.disgenet.org/browser/0/1/0/C0334674
